Factor: Kdm3a (lysine (K)-specific demethylase 3A)
Species: Mus musculus
Database: ChIP-Atlas target genes
Method: ChIP-seq peaks within 1 kb of the transcription start site, averaged over public experiments; at most 1,000 genes are listed

Genes ranked by mean peak score (32):
- Oasl1 (2'-5' oligoadenylate synthetase-like 1)
- Asmt (acetylserotonin O-methyltransferase)
- Vmn2r4 (vomeronasal 2, receptor 4)
- Mpp7 (membrane protein, palmitoylated 7 (MAGUK p55 subfamily member 7))
- Mtrnr2l7 (mt-Rnr2 like 7)
- Sspn (sarcospan)
- Crebzf (CREB/ATF bZIP transcription factor)
- S100a6 (S100 calcium binding protein A6 (calcyclin))
- Cycs (cytochrome c, somatic)
- Clcn4 (chloride channel, voltage-sensitive 4)
- Tmem267 (transmembrane protein 267)
- Zfat (zinc finger and AT hook domain containing)
- Prcc (papillary renal cell carcinoma (translocation-associated))
- Slc25a3 (solute carrier family 25 (mitochondrial carrier, phosphate carrier), member 3)
- Srrm2 (serine/arginine repetitive matrix 2)
- Agbl5 (ATP/GTP binding protein-like 5)
- Mmachc (methylmalonic aciduria cblC type, with homocystinuria)
- Ccdc163 (coiled-coil domain containing 163)
- Leng8 (leukocyte receptor cluster (LRC) member 8)
- Rpl9 (ribosomal protein L9)
- Lias (lipoic acid synthetase)
- Sfi1 (Sfi1 homolog, spindle assembly associated (yeast))
- Coq10b (coenzyme Q10B)
- Dph5 (diphthamide biosynthesis 5)
- Cdk13 (cyclin dependent kinase 13)
- Dux (double homeobox)
- Wbp4 (WW domain binding protein 4)
- Elf1 (E74 like ETS transcription factor 1)
- Fmc1 (formation of mitochondrial complex V assembly factor 1)
- Coq9 (coenzyme Q9)
- Ciapin1 (cytokine induced apoptosis inhibitor 1)
- Myc (Myc proto-oncogene, bHLH transcription factor)
